Organism: Mus musculus
Source: miEAA, miRPathDB GO Biological process mature

microRNAs (1):
- mmu-miR-3062-5p

microRNA set: L-phenylalanine metabolic process
